integrator complex assembly
Sus scrofa, Gene Ontology annotations

The aggregation, arrangement and bonding together of a set of components to form the integrator complex.

Identifier: GO:0160234
Parent terms: is a protein-containing complex assembly
Aspect: biological process
Evidence codes: IEA electronic annotation

Genes annotated directly (1):
- BRAT1 (BRCA1 associated ATM activator 1): involved in, IEA
